# decitabine

Organism: Homo sapiens
Source: Harmonizome dataset GeneRIF Biological Term Annotations
Set type: biological term
Association: gene-biological term associations from literature-supported statements describing functions of genes
Measurement: association by literature curation

Genes (18):
TP53, DCK, TNFSF10, MLH1, EGFR, EZH2, MAGEA1, BIRC5, PER3, FAS, DNMT1, RRM2B, FASLG, MYC, CD80, SLC29A1, CASP8, RASSF1
